Organism: Mus musculus
Source: Gene Ontology annotations
Aspect: molecular function
Evidence codes: ISO sequence orthology; ISS sequence or structural similarity

Genes annotated directly (1):
- Dlg4 (discs large MAGUK scaffold protein 4): enables, ISS; ISO

GO term: P2Y1 nucleotide receptor binding
Binding to a P2Y1 nucleotide receptor.
Identifier: GO:0031812
Parent terms: is a G protein-coupled nucleotide receptor binding
